Organism: Mus musculus
Source: Alliance of Genome Resources disease annotations
Evidence codes: IEA electronic annotation

Associated genes (1):
- Traip (TRAF-interacting protein): implicated via orthology, IEA based on TRAIP (Hsa), nopo (Dme)

Disease: Seckel syndrome 9
A Seckel syndrome that has material basis in homozygous mutation in the TRAIP gene on chromosome 3p21.
Identifier: DOID:0070005
Synonyms: SCKL9
Parent terms: is a Seckel syndrome
